Organism: Homo sapiens
Source: Probes & Drugs

Targets (5):
- KMT2A (lysine methyltransferase 2A): biochemical pActivity 4.95
- TIMM10 (translocase of inner mitochondrial membrane 10): biochemical pActivity 5.17
- MEN1 (menin 1): biochemical pActivity 4.95
- TIMM23 (translocase of inner mitochondrial membrane 23): biochemical pActivity 5.29
- ABCG2 (ATP binding cassette subfamily G member 2 (JR blood group)): biochemical pActivity 7.14; cellular pActivity 5.82

Compound: PD119905
